Relations of Homo sapiens NNAT in curated interaction databases, through Pathway Commons

NNAT interacts with APP (BioGRID) [PMID 21832049]; MYC (BIND) [PMID 12808131]; NHLRC1 (BioGRID) [PMID 21742036].